Organism: Mus musculus
Source: Mouse Genome Informatics, Mammalian Phenotype annotations of single-gene genotypes

Genes whose perturbation gives this phenotype (2):
- Lrit3 (leucine-rich repeat, immunoglobulin-like and transmembrane domains 3): Lrit3<tm1Lex>/Lrit3<tm1Lex> PMID:24598786
- Fkrp (fukutin related protein): Fkrp<tvrm53>/Fkrp<tvrm53> PMID:28859131

Phenotype: increased a-wave amplitude
increase in the size (height or maximum displacement) of the a-wave as measured in the electroretinogram
Identifier: MP:0012145
Parent terms: is a abnormal a-wave amplitude
